thyroid hormone metabolic process
Homo sapiens, Harmonizome dataset GO Biological Process Annotations 2025

The chemical reactions and pathways involving any of the compounds secreted by the thyroid gland, largely thyroxine and triiodothyronine. (Gene Ontology, GO_0042403)

Link: http://amigo.geneontology.org/amigo/term/GO:0042403
Set type: biological process
Association: gene-biological process associations from curated gene annotations
Measurement: association by literature curation

Genes (17):
- CRYM (crystallin mu)
- FOXE1 (forkhead box E1)
- CTSK (cathepsin K)
- SULT1B1 (sulfotransferase family 1B member 1)
- DIDO1 (death inducer-obliterator 1)
- CHGA (chromogranin A)
- IYD (iodotyrosine deiodinase)
- SLC5A5 (solute carrier family 5 member 5)
- TPO (thyroid peroxidase)
- CPQ (carboxypeptidase Q)
- SULT2A1 (sulfotransferase family 2A member 1)
- DIO3 (iodothyronine deiodinase 3)
- DIO2 (iodothyronine deiodinase 2)
- TG (thyroglobulin)
- DUOX2 (dual oxidase 2)
- DUOX1 (dual oxidase 1)
- SLC16A2 (solute carrier family 16 member 2)
